immune effector process
Homo sapiens, Gene Ontology annotations

Any process of the immune system that executes a component of an immune response. An effector immune process takes place after its activation.

Identifier: GO:0002252
Parent terms: is a immune system process
Child terms with annotated genes: cell activation involved in immune response (181); granuloma formation (1); immune complex clearance (3); leukocyte mediated immunity (258); leukocyte migration involved in immune response (2); respiratory burst involved in defense response (5); complement activation (47); opsonization (9); leukocyte degranulation (35)
Aspect: biological process
Further genes annotated only to more specific terms: 410
Evidence codes: IDA direct assay; IEA electronic annotation

Genes annotated directly (4):
- MPO (myeloperoxidase): involved in, IEA
- TYROBP (transmembrane immune signaling adaptor TYROBP): involved in, IEA
- FCGR2B (Fc gamma receptor IIb): involved in, IDA PMID:2142460
- ICAM1 (intercellular adhesion molecule 1): involved in, IEA
